Organism: Homo sapiens
Source: Harmonizome dataset NURSA Protein Complexes
Set type: protein complex
Association: protein-protein complex associations by identification of protein in complex recovered using IP-MS
Measurement: protein complex by immuno-precipitation followed by mass spectrometry

Genes (124):
ABCC6, ACACA, ACTG1, ACTG2, AHNAK, AIMP1, AIMP2, ANXA2, ARHGEF12, ARHGEF2, BAG2, C4B, CAPNS1, CAPRIN1, CAPZB, CCAR2, CCT2, CCT3, CCT8, CEP170, CILP, CKAP5, CLASP1, CLASP2, CLINT1,
CLTC, CLTCL1, CNOT1, CNOT11, CNOT12, CNOT7, COPZ1, CUL2, DCD, DCTN1, DDB1, DDX3X, DDX3Y, DENND4A, DIABLO, EEF1A1, EEF1A2, EEF1G, EIF2S1, EIF4A3, EIF4G1, EPRS1, FASN, FLNA, GCN1,
GEMIN4, HECTD3, HNRNPU, HSP90AA1, HSP90AB1, HSPA1B, HSPA1L, HSPA2, HSPA4, HSPA5, HSPA6, HSPA8, HSPB1, IARS1, IQGAP1, KARS1, KDM1A, KIF11, KIF14, KIF23, KNSTRN, LARS1, MAP4, MARS1, MTCL1,
NIBAN2, NUCLEOLIN, PABPC4, PCBP1, PCBP2, PCBP3, PCMT1, PCMTD1, PFKP, PLOD1, PLOD3, PPFIBP1, PRDX1, PRKAR2A, PUM1, QARS, RARS1, RPL8, RPLP0, RPS3, RPS4Y1, RRBP1, RRN3, RUVBL2, S100A7,
SEC16A, SIRT1, SLC38A10, SPAG5, STAT6, SYNCRIP, TJP2, TRAPPC9, TRIM21, TRIP11, TUBA1C, TUBA3E, TUBB, TUBB2A, TUBB3, TUBB4B, TUBB6, TUBB7P, UBA52, UBAP2L, VARS1, VIM, WNK1, XPO1

Set: BL3032 (ERBB2)
